Organism: Homo sapiens
Source: Gene Ontology annotations
Aspect: biological process
Evidence codes: IBA biological aspect of ancestor; IEA electronic annotation; IMP mutant phenotype; NAS non-traceable author statement; TAS traceable author statement

Genes annotated directly (11):
- SRD5A1 (steroid 5 alpha-reductase 1): involved in, TAS; IBA; IEA
- HSD17B12 (hydroxysteroid 17-beta dehydrogenase 12): involved in, IEA
- HSD3B2 (hydroxy-delta-5-steroid dehydrogenase, 3 beta- and steroid delta-isomerase 2): involved in, IMP PMID:25322271; IEA
- SRD5A2 (steroid 5 alpha-reductase 2): involved in, TAS; IBA; IEA
- HSD17B2 (hydroxysteroid 17-beta dehydrogenase 2): involved in, IBA
- MED1 (mediator complex subunit 1): involved in, IMP PMID:19497978
- HSD17B6 (hydroxysteroid 17-beta dehydrogenase 6): involved in, NAS PMID:9188497
- HSD3B1 (hydroxy-delta-5-steroid dehydrogenase, 3 beta- and steroid delta-isomerase 1): involved in, TAS PMID:1944309; IEA
- CYP17A1 (cytochrome P450 family 17 subfamily A member 1): involved in, TAS; IEA
- HSD17B3 (hydroxysteroid 17-beta dehydrogenase 3): involved in, TAS; IEA
- SRD5A3 (steroid 5 alpha-reductase 3): involved in, TAS

GO term: androgen biosynthetic process
The chemical reactions and pathways resulting in the formation of androgens, C19 steroid hormones that can stimulate the development of male sexual characteristics.
Identifier: GO:0006702
Synonyms: androgen anabolism; androgen biosynthesis; androgen formation; androgen synthesis
Parent terms: is a androgen metabolic process; is a hormone biosynthetic process; is a steroid hormone biosynthetic process
